# positive regulation of protein localization to cell surface

Organism: Gallus gallus
Source: Gene Ontology annotations
Aspect: biological process
Evidence codes: IBA biological aspect of ancestor; IEA electronic annotation

Any process that activates or increases the frequency, rate or extent of protein localization to the cell surface.

Genes annotated directly (1):
- A0A8V0YI43: involved in, IBA; IEA

Genes annotated directly: involved in, IEA (7):
- CACHD1 (cache domain containing 1)
- MAP1A (microtubule associated protein 1A)
- TM2D3 (TM2 domain containing 3)
- RIC3 (RIC3 acetylcholine receptor chaperone)
- HSP90AB1 (heat shock protein 90 alpha family class B member 1)
- GPD1L (glycerol-3-phosphate dehydrogenase 1 like)
- SNX33 (sorting nexin 33)

Identifier: GO:2000010
Synonyms: positive regulation of protein localisation at cell surface; positive regulation of protein localization at cell surface
Parent terms: is a positive regulation of protein localization; is a regulation of protein localization to cell surface
Regulates: positively regulates protein localization to cell surface
